microRNA set: MAPKAPK5-AS1
Species: Homo sapiens
Database: miEAA, NPInter precursor

microRNAs (5):
- hsa-mir-107
- hsa-mir-194-2
- hsa-mir-29c
- hsa-mir-30c-1
- hsa-mir-6807
